cell cycle progression in S phase: increased duration
Saccharomyces cerevisiae S288C, Saccharomyces Genome Database phenotype annotations

Progression of cells through S phase, the part of the mitotic cell cycle where DNA synthesis occurs.

Genes whose perturbation gives this phenotype (14):
- RFC1 (replication factor C subunit 1): conditional, classical genetics, reduced temperature (14°C) PMID:8770585
- COX5A (cytochrome c oxidase subunit Va): null, classical genetics, glycerol medium, proportion of cells with 2N DNA content is greatly reduced relative to wild type PMID:17721079
- DPB4 (DNA polymerase epsilon noncatalytic subunit): null, classical genetics PMID:11024162
- DIA2 (DNA-binding SCF ubiquitin ligase subunit DIA2): null, classical genetics, YPD PMID:35011329
- MRC1 (chromatin-modulating protein MRC1): null, classical genetics PMID:16137625; null, classical genetics PMID:18851837; reduction of function, classical genetics PMID:18851837
- PSF3 (DNA replication protein PSF3): reduction of function, classical genetics PMID:38773883
- PMR1 (Ca(2+)/Mn(2+)-transporting P-type ATPase PMR1): null, classical genetics PMID:18069899
- RNR1 (ribonucleotide-diphosphate reductase subunit RNR1): reduction of function, classical genetics PMID:17349928
- YOX1 (Yox1p): overexpression, classical genetics PMID:17314407
- NPA3 (GTPase NPA3): repressible, classical genetics PMID:21532343
- RAD53 (serine/threonine/tyrosine protein kinase RAD53): reduction of function, classical genetics, glycerol medium, 22% of cells have 2N DNA content, compared to 46% of wild type cells PMID:17721079
- ORC2 (origin recognition complex subunit 2): conditional, classical genetics, permissive temperature (30°C) PMID:9744871
- TOF1 (Tof1p): null, classical genetics PMID:16137625
- ACM1 (Acm1p): null, classical genetics, hydroxyurea block release PMID:17178718
